Organism: Arabidopsis thaliana
Source: Plant Cistrome DAP-seq (O'Malley et al. 2016) (part 2 of 2)
Assay: DAP-seq on PCR-amplified, unmethylated leaf genomic DNA
Peaks: 14579
Target rule: peak summit from 1,000 bp upstream to 200 bp downstream of the gene start

Genes with a peak near their start, continued:
AT4G17210, AT4G17215, AT4G17280, AT4G17430, AT4G17440, AT4G17453, AT4G17505, AT4G17580, AT4G17585, AT4G17670, AT4G17680, AT4G17790, AT4G17800, AT4G17900, AT4G17960, AT4G17975, AT4G17998, AT4G18000, AT4G18180, AT4G18205, AT4G18260, AT4G18280, AT4G18340, AT4G18380, AT4G18440,
AT4G18500, AT4G18520, AT4G18540, AT4G18570, AT4G18670, AT4G18823, AT4G18850, AT4G18870, AT4G18940, AT4G18975, AT4G19050, AT4G19110, AT4G19112, AT4G19160, AT4G19220, AT4G19410, AT4G19420, AT4G19450, AT4G19460, AT4G19500, AT4G19670, AT4G19750, AT4G19860, AT4G19940, AT4G20000,
AT4G20080, AT4G20200, AT4G20250, AT4G20362, AT4G20820, AT4G20880, AT4G21215, AT4G21216, AT4G21570, AT4G21620, AT4G21630, AT4G21640, AT4G21745, AT4G21895, AT4G21902, AT4G21920, AT4G21930, AT4G21970, AT4G22160, AT4G22170, AT4G22212, AT4G22214, AT4G22233, AT4G22290, AT4G22320,
AT4G22485, AT4G22560, AT4G22610, AT4G22630, AT4G22650, AT4G22720, AT4G22730, AT4G22785, AT4G22820, AT4G22870, AT4G22980, AT4G23000, AT4G23040, AT4G23050, AT4G23090, AT4G23110, AT4G23390, AT4G23432, AT4G23540, AT4G23670, AT4G23740, AT4G23760, AT4G23770, AT4G23895, AT4G23970,
AT4G24015, AT4G24026, AT4G24100, AT4G24140, AT4G24275, AT4G24565, AT4G24790, AT4G25020, AT4G25030, AT4G25160, AT4G25250, AT4G25310, AT4G25610, AT4G25620, AT4G25690, AT4G25692, AT4G25845, AT4G26120, AT4G26255, AT4G26280, AT4G26385, AT4G26390, AT4G26470, AT4G26483, AT4G26485,
AT4G26630, AT4G26650, AT4G26660, AT4G26990, AT4G27300, AT4G27450, AT4G27480, AT4G27595, AT4G27652, AT4G27654, AT4G27660, AT4G27680, AT4G27810, AT4G27870, AT4G28030, AT4G28085, AT4G28240, AT4G28330, AT4G28440, AT4G28450, AT4G28460, AT4G28650, AT4G28703, AT4G28840, AT4G28920,
AT4G28930, AT4G28940, AT4G29103, AT4G29270, AT4G29440, AT4G29620, AT4G29640, AT4G29700, AT4G29750, AT4G29770, AT4G29780, AT4G29930, AT4G29950, AT4G29960, AT4G30020, AT4G30060, AT4G30090, AT4G30150, AT4G30230, AT4G30250, AT4G30260, AT4G30350, AT4G30410, AT4G30450, AT4G30740,
AT4G30770, AT4G30990, AT4G31020, AT4G31130, AT4G31470, AT4G31480, AT4G31510, AT4G31650, AT4G31680, AT4G31875, AT4G31930, AT4G32020, AT4G32100, AT4G32285, AT4G32290, AT4G32370, AT4G32375, AT4G32480, AT4G32750, AT4G32760, AT4G32950, AT4G32970, AT4G33120, AT4G33150, AT4G33160,
AT4G33720, AT4G33730, AT4G33740, AT4G33905, AT4G33985, AT4G34320, AT4G34330, AT4G34380, AT4G34412, AT4G34415, AT4G34419, AT4G34420, AT4G34480, AT4G34555, AT4G34588, AT4G34780, AT4G34790, AT4G34910, AT4G35070, AT4G35080, AT4G35240, AT4G35270, AT4G35380, AT4G35410, AT4G35670,
AT4G35690, AT4G35710, AT4G35785, AT4G35850, AT4G35905, AT4G35985, AT4G35987, AT4G36268, AT4G36370, AT4G36550, AT4G36580, AT4G36590, AT4G36600, AT4G36700, AT4G36750, AT4G36790, AT4G36850, AT4G36980, AT4G36988, AT4G37100, AT4G37220, AT4G37225, AT4G37235, AT4G37250, AT4G37280,
AT4G37480, AT4G37510, AT4G37660, AT4G37690, AT4G37820, AT4G38540, AT4G38660, AT4G38690, AT4G38860, AT4G38900, AT4G39040, AT4G39130, AT4G39170, AT4G39195, AT4G39270, AT4G39361, AT4G39404, AT4G39420, AT4G39600, AT4G39700, AT4G39720, AT4G39745, AT4G39753, AT4G39760, AT4G39795,
AT4G39840, AT4G39900, AT4G40011, AT5G01070, AT5G01075, AT5G01210, AT5G01215, AT5G01225, AT5G01230, AT5G01250, AT5G01280, AT5G01290, AT5G01300, AT5G01320, AT5G01365, AT5G01660, AT5G01710, AT5G01712, AT5G01720, AT5G01800, AT5G01881, AT5G01990, AT5G02000, AT5G02090, AT5G02180,
AT5G02230, AT5G02240, AT5G02330, AT5G02350, AT5G02480, AT5G02550, AT5G02860, AT5G02890, AT5G02930, AT5G02990, AT5G03010, AT5G03090, AT5G03130, AT5G03310, AT5G03345, AT5G03435, AT5G03500, AT5G03510, AT5G03550, AT5G03820, AT5G03830, AT5G03930, AT5G04020, AT5G04386, AT5G04440,
AT5G04460, AT5G04480, AT5G04680, AT5G04830, AT5G04840, AT5G04853, AT5G04860, AT5G04960, AT5G04970, AT5G05030, AT5G05050, AT5G05060, AT5G05070, AT5G05230, AT5G05280, AT5G05282, AT5G05330, AT5G05360, AT5G05450, AT5G05570, AT5G05598, AT5G05600, AT5G05650, AT5G05657, AT5G05890,
AT5G06040, AT5G06050, AT5G06060, AT5G06180, AT5G06190, AT5G06280, AT5G06480, AT5G06770, AT5G06800, AT5G07020, AT5G07030, AT5G07152, AT5G07225, AT5G07230, AT5G07322, AT5G07410, AT5G07420, AT5G07430, AT5G07570, AT5G07571, AT5G07580, AT5G07675, AT5G07770, AT5G07820, AT5G07860,
AT5G07940, AT5G08200, AT5G08220, AT5G08240, AT5G08440, AT5G08520, AT5G08570, AT5G09210, AT5G09460, AT5G09461, AT5G09462, AT5G09463, AT5G09490, AT5G09620, AT5G09850, AT5G09880, AT5G09960, AT5G09975, AT5G09976, AT5G10010, AT5G10190, AT5G10210, AT5G10625, AT5G10770, AT5G10780,
AT5G10890, AT5G10990, AT5G11000, AT5G11010, AT5G11080, AT5G11310, AT5G11325, AT5G11475, AT5G11610, AT5G11680, AT5G11910, AT5G11940, AT5G12000, AT5G12060, AT5G12120, AT5G12323, AT5G12400, AT5G12420, AT5G12900, AT5G12940, AT5G13070, AT5G13500, AT5G13660, AT5G14110, AT5G14120,
AT5G14290, AT5G14360, AT5G14410, AT5G14430, AT5G14480, AT5G14710, AT5G14770, AT5G14940, AT5G15120, AT5G15180, AT5G15200, AT5G15240, AT5G15260, AT5G15265, AT5G15270, AT5G15320, AT5G15360, AT5G15480, AT5G15570, AT5G15700, AT5G15710, AT5G15750, AT5G15790, AT5G15815, AT5G15820,
AT5G16090, AT5G16110, AT5G16250, AT5G16520, AT5G16640, AT5G16720, AT5G16730, AT5G17010, AT5G17040, AT5G17200, AT5G17210, AT5G17360, AT5G17440, AT5G17540, AT5G17630, AT5G17720, AT5G17730, AT5G17740, AT5G17795, AT5G17820, AT5G17960, AT5G18130, AT5G18150, AT5G18260, AT5G18310,
AT5G18400, AT5G18403, AT5G18404, AT5G18510, AT5G18980, AT5G19050, AT5G19170, AT5G19175, AT5G19270, AT5G19490, AT5G19500, AT5G19580, AT5G19590, AT5G19630, AT5G19740, AT5G19875, AT5G20110, AT5G20660, AT5G20670, AT5G20700, AT5G20736, AT5G20740, AT5G20810, AT5G20860, AT5G20885,
AT5G20970, AT5G21100, AT5G21950, AT5G22270, AT5G22315, AT5G22460, AT5G22560, AT5G22608, AT5G22810, AT5G22875, AT5G22890, AT5G22990, AT5G23027, AT5G23460, AT5G23520, AT5G23540, AT5G23550, AT5G23640, AT5G23650, AT5G23700, AT5G23820, AT5G23840, AT5G23900, AT5G23903, AT5G24000,
AT5G24010, AT5G24206, AT5G24355, AT5G24370, AT5G24430, AT5G24500, AT5G24600, AT5G24650, AT5G24680, AT5G24810, AT5G24820, AT5G24890, AT5G25020, AT5G25170, AT5G25310, AT5G25420, AT5G25470, AT5G25530, AT5G25590, AT5G25920, AT5G25930, AT5G25940, AT5G25970, AT5G26010, AT5G26146,
AT5G26160, AT5G26250, AT5G26290, AT5G26300, AT5G26622, AT5G26692, AT5G26730, AT5G26890, AT5G26970, AT5G27238, AT5G27330, AT5G27340, AT5G27370, AT5G27440, AT5G27850, AT5G27870, AT5G27930, AT5G28040, AT5G28050, AT5G28300, AT5G28442, AT5G28470, AT5G28620, AT5G28642, AT5G28720,
AT5G28823, AT5G28910, AT5G32470, AT5G33370, AT5G33393, AT5G34869, AT5G35200, AT5G35300, AT5G35370, AT5G35375, AT5G35460, AT5G35525, AT5G35526, AT5G35540, AT5G35570, AT5G35605, AT5G35732, AT5G35735, AT5G35926, AT5G35940, AT5G35945, AT5G35995, AT5G36000, AT5G36002, AT5G36080,
AT5G36130, AT5G36200, AT5G36230, AT5G37030, AT5G37440, AT5G37473, AT5G37474, AT5G37478, AT5G37520, AT5G37530, AT5G37540, AT5G37710, AT5G37790, AT5G37890, AT5G37980, AT5G38040, AT5G38050, AT5G38200, AT5G38500, AT5G38690, AT5G38750, AT5G38900, AT5G38905, AT5G38920, AT5G38980,
AT5G39000, AT5G39220, AT5G39365, AT5G39370, AT5G39470, AT5G39480, AT5G39630, AT5G39960, AT5G40080, AT5G40270, AT5G40630, AT5G40720, AT5G40800, AT5G40900, AT5G41100, AT5G41280, AT5G41290, AT5G41350, AT5G41400, AT5G41401, AT5G41440, AT5G41460, AT5G41470, AT5G41614, AT5G41774,
AT5G41780, AT5G41830, AT5G42150, AT5G42210, AT5G42223, AT5G42232, AT5G42320, AT5G42350, AT5G42370, AT5G42420, AT5G42504, AT5G42510, AT5G42530, AT5G42591, AT5G42660, AT5G42690, AT5G42840, AT5G43030, AT5G43150, AT5G43420, AT5G43540, AT5G43670, AT5G43710, AT5G43720, AT5G43730,
AT5G43740, AT5G43830, AT5G43870, AT5G43920, AT5G43930, AT5G43960, AT5G44020, AT5G44040, AT5G44050, AT5G44060, AT5G44065, AT5G44150, AT5G44250, AT5G44310, AT5G44350, AT5G44375, AT5G44410, AT5G44572, AT5G44578, AT5G44580, AT5G44590, AT5G44820, AT5G44830, AT5G44860, AT5G44910,
AT5G44970, AT5G44990, AT5G45030, AT5G45095, AT5G45120, AT5G45210, AT5G45275, AT5G45470, AT5G45475, AT5G45480, AT5G45510, AT5G45540, AT5G45580, AT5G45790, AT5G45840, AT5G46070, AT5G46100, AT5G46150, AT5G46325, AT5G46530, AT5G46580, AT5G46600, AT5G46650, AT5G46680, AT5G46871,
AT5G46873, AT5G46960, AT5G47000, AT5G47060, AT5G47070, AT5G47180, AT5G47510, AT5G47540, AT5G47890, AT5G47900, AT5G47940, AT5G47970, AT5G48110, AT5G48220, AT5G48280, AT5G48290, AT5G48320, AT5G48420, AT5G48460, AT5G48465, AT5G48470, AT5G48550, AT5G48590, AT5G48730, AT5G48960,
AT5G49000, AT5G49140, AT5G49152, AT5G49215, AT5G49250, AT5G49280, AT5G49370, AT5G49440, AT5G49610, AT5G49760, AT5G49870, AT5G49990, AT5G50020, AT5G50050, AT5G50060, AT5G50270, AT5G50335, AT5G50350, AT5G50360, AT5G50361, AT5G50760, AT5G50830, AT5G50840, AT5G51340, AT5G51610,
AT5G51650, AT5G51730, AT5G51740, AT5G51770, AT5G51800, AT5G51845, AT5G51880, AT5G51910, AT5G51960, AT5G52150, AT5G52280, AT5G52420, AT5G52430, AT5G52480, AT5G52490, AT5G52495, AT5G52500, AT5G52730, AT5G52840, AT5G53020, AT5G53100, AT5G53110, AT5G53144, AT5G53320, AT5G53330,
AT5G53380, AT5G53486, AT5G53490, AT5G53500, AT5G53592, AT5G53720, AT5G53780, AT5G53940, AT5G53960, AT5G54010, AT5G54020, AT5G54145, AT5G54200, AT5G54215, AT5G54220, AT5G54360, AT5G54400, AT5G54480, AT5G54520, AT5G54560, AT5G54760, AT5G54790, AT5G55140, AT5G55410, AT5G55530,
AT5G55560, AT5G55580, AT5G55640, AT5G55770, AT5G56040, AT5G56075, AT5G56200, AT5G56310, AT5G56460, AT5G56770, AT5G56850, AT5G56960, AT5G56980, AT5G57070, AT5G57270, AT5G57340, AT5G57567, AT5G57610, AT5G57670, AT5G57785, AT5G57830, AT5G57960, AT5G57970, AT5G58340, AT5G58390,
AT5G58410, AT5G58510, AT5G58520, AT5G58784, AT5G58787, AT5G58830, AT5G58920, AT5G59020, AT5G59100, AT5G59110, AT5G59130, AT5G59140, AT5G59350, AT5G59410, AT5G59490, AT5G59530, AT5G59660, AT5G59732, AT5G59760, AT5G59770, AT5G59990, AT5G60000, AT5G60010, AT5G60022, AT5G60090,
AT5G60320, AT5G60370, AT5G60400, AT5G60470, AT5G60553, AT5G61140, AT5G61170, AT5G61240, AT5G61290, AT5G61300, AT5G61370, AT5G61412, AT5G61510, AT5G61560, AT5G61590, AT5G61605, AT5G61610, AT5G61660, AT5G61940, AT5G61970, AT5G62110, AT5G62340, AT5G62350, AT5G62370, AT5G62420,
AT5G62440, AT5G62460, AT5G62620, AT5G62627, AT5G62780, AT5G62960, AT5G63070, AT5G63080, AT5G63180, AT5G63190, AT5G63220, AT5G63250, AT5G63260, AT5G63270, AT5G63280, AT5G63410, AT5G63620, AT5G63960, AT5G64030, AT5G64110, AT5G64320, AT5G64420, AT5G64430, AT5G64550, AT5G64552,
AT5G64690, AT5G64780, AT5G64790, AT5G64816, AT5G64820, AT5G65040, AT5G65180, AT5G65205, AT5G65207, AT5G65250, AT5G65300, AT5G65320, AT5G65340, AT5G65480, AT5G65650, AT5G65880, AT5G65900, AT5G65910, AT5G65925, AT5G66050, AT5G66330, AT5G66340, AT5G66550, AT5G66567, AT5G66568,
AT5G66590, AT5G66650, AT5G66710, AT5G66816, AT5G66817, AT5G66820, AT5G67170, AT5G67220, AT5G67350, AT5G67430, AT5G67455, AT5G67490, AT5G67550, ATA27, ATATH8, ATB BETA, AtCDC48C, ATCSLB05, ATCTH, ATE2F2, ATG12A, ATG18H, ATG8D, ATGA2OX3, ATGRIP,
ATH1, ATH9, AtIPCS2, ATJ6, ATK4, ATL15, ATL4, ATL63, ATM, ATM2, ATMDAR2, ATML1, ATMRK1, ATMS1, AtMYB103, ATP5, ATPC1, ATPD, AtPOT1b, ATRER1A, ATRX, ATS2, AtS40-3, ATSIK, ATSK12,
ATSPS4F, ATSYP24, ATXR2, ATZW10, AUD1, AUF2, AUG4, AUG6, AUG7, AUL1, AXR3, AXS1, AXS2, BAG2, BAG5, BAM1, BAM3, BAM4, BAM7, BAS1, BAT1, BBD1, BBX12, BBX14, BBX15,
BBX21, BBX27, BCA4, BDG1, BEE2, BEH2, BEL1, BEN1, BFT, BGAL1, BGAL12, BGAL7, BGAL8, BGLU18, BGLU21, BGLU22, BGLU24, BGLU25, BGLU27, BGLU3, BGLU32, BGLU9, bHLH093, bHLH115, BHLH92,
BIL4, BIN4, BIP3, BLH1, BLH11, BLH4, BLH8, BMY3, BNQ2, BON3, BOP1, BOP2, BOR1, BPM4, BPM6, BPS3, BRD4, BRI1, BRL3, BRS1, BSK2, BSK5, BSL3, BSM, BSMT1,
BST1, BSU1, BTI3, BTR1L, BUB3.2, BUD2, BZIP17, bZIP4, BZIP60, bZIP7, BZIP9, C/VIF1, C/VIF2, CAD5, CAD9, CAF1a, CAK4, CAL, CAM2, CAM3, CAM6, CAM8, Cand1, Cand2, Cand3,
Cand7, CARB, CASP4, CAT2, CAT3, CAT6, CAT8, CAX3, CAX5, CAX7, CBF2, CBL9, CCB4, CCD7, CCL, CCR1, CCR2, CCS52A2, CDC20.2, CDC20.3, CDEF1, CDKD1;1, CDL1, CDPK19, CENP-C,
CEP1, CEP2, CER3, CER4, CES101, CESA1, CESA10, CESA2, CESA6, CEST, CH1, CHIA, CHR24, CHX15, CHX16, CHX17, CHX18, CHX23, cICDH, CID3, CID8, CINV2, CIP1, CIP4.1, CIP7,
CIPK12, CIPK22, CIPK25, CIPK26, CIPK5, CIPK8, CIPK9, ckl10, CKL13, CKL6, CKX3, CKX7, CLC-A, CLC-B, CLE12, CLE14, CLE2, CLE21, CLE27, CLE44, CLE7, CLE8, CLL2, CM1, CM3,
CML11, CML23, CNBT1, CNGC12, CNGC17, CNGC18, CNGC3, CNGC6, CNX7, COBL10, COBL2, COBL6, COPT2, COPT3, COR27, COR413-PM1, COR413-PM2, COV1, COW1, CP5, CPC, CPD, CPK16, CPK26, CPK29,
CPK4, CPK6, CPNIFS, CPR1, CPT, CPUORF47, CRA1, CRCK1, CRCK2, CRCK3, CRF2, CRF6, CRK10, CRK22, CRK25, CRK37, CRK4, CRLK1, CRR2, CRR28, CRT3, CRU2, CS26, CSLA03, CSLA14,
CSLB01, CSLB04, CSLC12, CSN5A, CSP3, CSY1, CTL2, CuAO1, CUC2, CUL4, CVL1, CWINV2, cwINV6, CXE16, CXIP2, CYC3B, CYCA3;4, CYCB2;1, CYCD5;1, CYCD6;1, CYCH;1, CYCJ18, CYCP3;2, CYCP4;2, CYN,
CYP705A1, CYP705A12, CYP705A19, CYP705A33, CYP706A1, CYP706A2, CYP706A5, CYP706A7, CYP710A1, CYP710A3, CYP711A1, CYP712A2, CYP714A1, CYP718, CYP71A19, CYP71A24, CYP71B11, CYP71B13, CYP71B16, CYP71B19, CYP71B2, CYP71B26, CYP71B30P, CYP71B34, CYP71B35,
CYP71B36, CYP71B37, CYP71B5, CYP71B7, CYP724A1, CYP72A9, CYP72C1, CYP735A2, CYP76C3, CYP76C4, CYP76C7, CYP77B1, CYP78A10, CYP78A6, CYP78A7, CYP79B3, CYP79C2, CYP81D3, CYP81F4, CYP82C3, CYP82C4, CYP82F1, CYP82G1, CYP84A4, CYP86A7,
CYP89A6, CYP89A7, CYP90D1, CYP94C1, CYP94D2, CYP96A1, CYP96A13, CYP96A2, CYP96A4, CYSB, CYSD2, D6PKL1, DA1, DAF1, DAR2, DAR6, DAYSLEEPER, DD18, ddf2, DEAR3, DEG1, DEG11, DES1, DGD2, DGK2,
DGK3, DGL, DHDPS1, DHDPS2, DHNAT2, DIC2, DIM1B, DIN2, DIN4, DIR6, DIS1, DL1D, DML1, DML2, DMS3, DND1, DOF2.4, DOF4.3, DPA4, DPE1, DPMS3, DRD1, DREB1A, DREB26, DREB2B,
DRNL, DRT100, DUO1, DUR3, DXR, E1 ALPHA, E12A11, E2F3, EBS, EC1.4, ECA2, ECR1, ECT8, ECT9, EDA11, EDA12, EDA39, EDA5, EDD1, EDS5, EER4, EGL3, EIF3A, EIF3C, EIF4G,
eIF6A, eIFiso4G2, EIL3, EIN2, ELF4-L2, ELF9, ELI3-2, ELO1, ELP, ELP1, EMB1025, EMB1030, emb1138, emb1345, EMB140, EMB1895, emb2171, emb2184, EMB2247, EMB2279, EMB2296, emb2734, emb2739, EMB2758, EMB3129,
EMB3135, EMB3147, EMB975, EME1B, EML2, EMS1, ENODL14, ENODL19, ENODL8, ENP, ENT6, EOL1, EP1, EPF2, EPS1, ERCC1, ERD10, ERD3, ERD5, ERD6, ERD9, ERF14, ERF2, ERF5, ERF53,
ERF71, ERF8, ERL1, ESE2, ESL1, ETT, EXGT-A3, EXL4, EXL6, EXO70A1, EXO70C2, EXO70D1, EXO70D2, EXO70H1, EXO70H5, EXP3, EXPA17, EXPA25, EXPA7, EXPA9, FAAH, FAB1A, FAB1B, FAC1, FAD6,
FAH1, FAR1, FAR4, FAS2, FBA8, FBH3, FBS1, FD3, FDH, FED A, FEY, FIE, FIM5, FIO1, FIP1, FIS1B, FKBP13, FLA1, FLA15, FLA16, FLA5, FLA7, FLC, FLS2, FLS3,
FLS5, FMO GS-OX1, FMO1, FOLB3, FOLK, FRB1, FRI, FRO1, FRO5, FRUCT5, FSD2, FT, FTM1, FTRA1, ftsh7, FU, FUC95A, FUS12, FUS6, FUT12, FUT4, FUT5, FUT9, G-TMT, G18F,
GA20OX1, GA20OX3, GA2OX6, GA2OX8, GA3OX1, GAD, GAE5, GALS3, GAMMA-TIP, GASA2, GASA4, GASA5, GASA6, GATA12, GATA14, GATA26, GATA27, GATL10, GATL6, GAUT11, GAUT14, GAUT6, GB2, GBF6, GCR1,
GDI2, GDU2, GDU4, GEK1, GEX2, GGH2, GGPS3, GGT1, GGT2, GH3.17, GH3.3, GH9B10, GH9B12, GH9B16, GH9B6, GID1A, GID1B, GIK, GIS, GL22, GLC, GlcNAc1pUT1, GLDP1, GLIP1, GLIP5,
GLL22, GLP4, GLP5, GLP8, GLP9, GLR2.1, GLR2.2, GLR2.6, GLTP1, GLTP2, GLTP3, GLU2, GLUR2, GLX2-1, GLX2-4, GLYR1, GME, GMII, GNC, GolS4, GONST3, GONST4, GPAT1, GPAT3, GPAT4,
GPDHp, GR-RBP2, GRF1, GRF2, GRF3, GRL, GRP20, GRP23, GRP3S, GRX480, GRXS17, GSH1, GSL03, GSL04, GSL8, GSR 1, GSTF10, GSTF14, GSTU19, GSTU23, GSTU26, GSTU28, GSTU3, GSTU4, GSTU5,
GSTZ2, GT2, GT72B1, GTB1, GTE2, GTE4, GTE6, GTG1, GulLO1, GulLO3, GulLO5, GUN1, GUS3, GUT2, H2AXA, HA1, HA2, HAB2, HAC2, HAC5, HAF2, Haspin, HAT1, HAT2, HAT3,
HB-12, HB-2, HB-3, HB-7, HB21, HB22, HB25, HB30, HB32, HB33, HB4, HB52, HB6, HCC2, HCF153, HDA08, HDA6, HDA7, HDG11, HDG3, HDG4, HDG8, HDT4, HEMA2, HEMD,
HEMG2, HERK1, HEXO2, HGL1, HIK, HINT3, HIPP21, HIPP22, HIR1, HIS1-3, HK5, HMA2, HMA4, HMG1, HMGB2, HO2, HO4, HOL1, HP6, HR3, HSF A4A, HSF4, HSFA1D, HSFA6A, HSFA6B,
HSFB3, HSFC1, HSL1, HSP101, HSP21, HSP81-3, Hsp81.4, Hsp89.1, HT1, HTA11, HTA12, HTB11, HTB9, HVA22J, HWS, HXK1, HXK2, HY2, HYD1, HYL1, IAA11, IAA14, IAA15, IAA16, IAA33,
IAA6, IAA8, IAMT1, IAR3, IBM1, IBR5, ICE1, ICK3, ICK5, ICK6, ICR1, IDD11, IDD2, IDL1, IDL5, IGMT2, IGPD, IIL1, ILR3, IMD1, IMPA-5, INO, INT1, INVH, IOS1,
IPT8, IQD1, IQD12, iqd15, iqd21, IQD29, Iqd4, IQD5, IRE1-1, IRT1, IRX1, IRX12, IRX14, IRX14-L, IRX9-L, IWS2, J2, JAL22, JAL23, JAL31, JAL33, JAL34, JAZ3, JAZ4, KAI2,
KAN3, KAPP, KAS III, KASI, KCO6, KCS21, KEA2, KICP-02, Kin3, KING1, KLCR2, KNAT3, KOB1, KOM, KRP2, KT1, KUF1, KUP6, LAC7, LAC8, LACS2, LACS3, LACS9, LAF1, LAG1,
LAG13, LAS, LAX3, LBA1, LBD14, LBD16, LBD20, LBD24, LBD25, LBD29, LBD32, LBD35, LBD37, LBD39, LBD9, LBO1, LCD, LCR14, LCR15, LCR16, LCR2, LCR20, LCR21, LCR22, LCR24,
LCR26, LCR29, LCR30, LCR38, LCR39, LCR45, LCR46, LCR47, LCR48, LCR5, LCR62, LCR69, LCR7, LCR73, LCR8, LCR81, LCR83, LCR86, LDL2, LEA18, LEA7, LECRKA4.2, LEP, LEW3, LHCA2,
LHCB3, LHT1, LHT2, LINC2, LINC3, LLG3, LNG2, LOG1, LOG9, LOL1, LON4, LOX4, LOX5, LPP2, LPP3, LPPbeta, LPR1, LPR2, LpxD1, LRL1, LRL2, LRR XI-23, LSH2, LSH5, LSH6,
LSH7, LSH9, LSM6A, LSU2, LSU3, LSU4, LTP2, LTP4, LUP1, LUP5, LURE1.1, LysoPL2, MAC5C, MAD2, MAN1, MAP3KA, MAP65-4, MAP65-8, MAPKKK14, MAPKKK15, MAPKKK19, MAPKKK20, MAPR3, MBD8, MBR1,
MC7, MCM10, MCM2, MDAR4, MDHAR, MDP40, MEB2, MED32, MEE11, MEE21, MEE27, MEE34, MEE39, MEE59, MEE66, MEF7, MEO, MES1, MES10, MES16, MES17, MES9, MGP1, MGT1, MGT2,
MIF1, MIF3, MIOX4, MIR156f, MIR157c, MIR158b, MIR163, MIR165b, MIR166d, MIR166g, MIR167a, MIR167c, MIR170, MIR172c, MIR173, MIR2111a, MIR391, MIR393a, MIR393b, MIR395c, MIR397a, MIR397b, MIR399a, MIR399b, MIR404,
MIR405a, MIR823, MIR826a, MIR857, MIR865, MIR866, MIR869, MIRO2, MKP1, MKS1, ML2, MLO1, MLO2, MLO6, MLP28, MLP31, MLP329, MLP34, MLP423, MLP43, MMT, MNP, MO1, MOB1-like, MOT1,
MPK10, MPK16, MPK18, MPK20, MRH1, MS2, MSH5, MSI3, MSL10, MSL4, MSR1, MSS1, MT1C, MT2A, MTHFR2, mtLPD1, MTM1, MTN1, MUB1, MUB5, MUR1, MYB105, MYB111, MYB113, MYB114,
MYB115, MYB116, MYB119, MYB122, MYB14, MYB21, MYB22, MYB26, MYB28, MYB29, MYB30, MYB34, MYB36, MYB37, MYB39, MYB4, MYB40, MYB42, MYB43, MYB45, MYB47, MYB55, MYB58, MYB64, MYB73,
MYB76, MYB82, MYB83, MYB86, MYB87, MYB94, MYBR1, MYC2, MYC3, NAC003, NAC007, NAC014, NAC015, NAC019, NAC023, NAC036, NAC038, NAC042, NAC047, NAC050, NAC058, NAC065, NAC069, NAC074, NAC077,
NAC080, NAC083, NAC084, NAC088, NAC095, NAC096, NAC1, NAC3, NAC6, NADK1, NADK3, NADP-ME2, NAGS1, NAI2, NAMT1, NAP, NAP1;1, NAP5, NAS1, NAS3, NAS4, NAXT1, NCED3, NCED9, NDA2,
NDB1, NDB3, NdhS, NDL3, NDPK1, NEK2, NEK3, NEK6, NET1B, NF-YA1, NF-YA3, NF-YA6, NF-YA9, NF-YB5, NF-YB8, NF-YC10, NF-YC6, NF-YC8, NFU1, NFU2, NFU3, NGA2, NGA3, NHL1, NHL2,
NHO1, NHX2, NHX3, NHX5, NHX8, NIA1, NiaP, NIC1, NIC3, NIP4;1, NIP5;1, NIP6;1, NIT3, NLA, NLP1, NLP7, NOF1, NOGC1, NOI, NOL, NOV, NP2, NPC1, NPC2, NPC3,
NPC6, NPGR1, NPR1, NPU, NQR, NRP2, NRPB4, NRPB9A, NRPB9B, NRPD2A, NRPE3B, NRS/ER, NRT1.6, NRT2.3, NS1, NSH3, NSL1, NSP3, NST1, NTF2B, NTL, NTMC2T6.2, NTRA, NUA, NUC,
NUDT11, NUDT16, NUDT18, NUDT20, NUDX15, NUP155, OBP1, OBP2, OFP12, OFP13, OFP15, OLI2, OMT1, OMTF3, OPT1, OPT3, OPT5, ORA47, ORP1D, ORP3C, ORP4B, OSB3, OTP81, OZF2, P1R1,
p24delta5, P5CS1, P5CS2, PAA2, PAB1, PAE2, PAF1, PAF2, PAI2, PAL2, PAL3, PAO2, PAO4, PAO5, PAP18, PAP2, PAP3, PAP9, PAPP2C, PAR2, PARP1, PARVUS, PAT1, PBB1, PBP1,
pBRP2, PCAP1, PCME, PCR1, PCR2, PDC3, PDCB1, PDE135, PDE149, PDE327, PDF2.5, PDH-E1 BETA, PDIL1-2, PDIL1-6, PDK1, PDLP1, PDLP3, PDLP6, PDLP7, PDLP8, PEL1, PEN3, PEP, PEP7, PEPR1,
PERK10, PES2, PFD1, PFD5, PFK1, PFK7, PFN2, PFS2, PGAZAT, PGDH, PGL5, PGR5, PGR7, PGRL1B, PGSIP4, PHB4, PHOT1, Phox1, PHS1, PHT1;2, PHT4;1, PHT4;2, PHT4;3, PHT4;5, PHV,
PI, PI4K GAMMA 7, PIF3, PIF4, PIL6, PIN8, PIP1;5, PIP1A, PIP1C, PIP2;4, PIP2B, PIP3, PIP5K9, PIPK10, PIRL4, PIS1, PKDM7D, PKL, PLA2-ALPHA, PLC9, PLDALPHA1, PLDBETA2, PLE, PLL1, PLP1,
PLPB, PLS, PLT1, PMD1, PME2, PME3, PME44, PME5, PME61, PMSR2, PMT1, PMT5, PnsL4, POK2, POL, POP2, POR, PP2-A12, PP2-A13, PP2-A7, PP2-B5, PP2A-4, PP5.2, PPa4, PPI2,
PPOX, PPR2, PPR40, PPT2, PRA1.B2, PRA1.F1, PRE1, PRE5, PRF1, PRF4, PRN, PROPEP1, PROPEP6, PRORP1, PRORP2, PRORP3, PROT2, PRP4, PRS, PRXR1, PSAE-1, PSB28, PSBO1, PSBY, PSF1,
PSI-P, PSK1, PSK3, PSK4, PSRP3/1, PTAC12, PTAC13, PTB3, PTF1, PTI1-4, PTL, PTM, PTR3, PUB15, PUB19, PUB29, PUB43, PUB45, PUB9, PUM10, PUM14, PUM15, PUM23, PUM25, PUP19,
PUP4, PUX2, PUX4, PVA12, PXN, PYD1, PYD4, PYE, PYK10, PYL5, QRT3, QSOX2, QUL2, QWRF2, QWRF4, RAB7A, RAB8, RABA1e, RABA1i, RABA2c, RABA2D, RABA5d, RABA6b, RABB1a, RABG1,
RABG3d, RAD51B, RAD9, RALFL16, RALFL21, RALFL27, RAN1, RAN4, RAP2.10, RAP2.2, Rap2.6L, RAV2, RBE, RBL1, RBL2, RBL4, RBOHB, RBP-DR1, RBP31, RCAR3, RCD1, RD2, RD21A, RD21B, RECQL2,
REF6, REV, RFO1, RFR1, RGA1, RGE1, RGF1, RGF9, RGL1, RGLG2, RGP1, RGXT1, RH8, RHA1, RHA1B, RHA2B, RHA3A, RHB1A, RHD1, RHM1, RIC1, RIC10, RID2, RIN13, RIN4,
RING1B, RKD1, RKD2, RKD3, RKL1, RL6, RLK, RLK1, RLK902, RLP20, RLP30, RLP34, RLP42, RLP44, RNR2A, RNS1, ROP9, ROPGAP3, ROPGEF12, ROPGEF13, ROPGEF3, ROPGEF4, ROPGEF5, ROPGEF6, ROT3,
ROT4, RPA, RPE, RPH1, RPL12-B, RPS15AD, RPT2, RPT2a, RPT6A, RR13, RR2, RR23, RRA3, RRP41, RRP41L, RS2Z32, RS2Z33, RS40, RSH2, RSL4, RTFL12, RTFL14, RTFL19, RTFL3, RTFL5,
RTFL6, RTL1, RTV1, RUG2, RUP2, RUXF, RVE2, RWA1, SAC3C, SAC8, SAG13, SAG20, SAG21, SAG29, SAH7, SAHH2, SAP, SAP130b, SAUR21, SAY1, SBE2.1, SBH2, SBP1, SBP3, SBT3.12,
SBT3.5, SBT4.12, SBT4.13, SBTI1.1, SC3, SCAMP3, SCAMP5, SCAR4, SCD1, SCE1, SCN1, SCPL11, SCPL12, scpl2, scpl21, scpl22, scpl28, scpl3, scpl4, scpl40, SCPL45, scpl48, SCRL12, SCRL14, SCRL16,
SCRL17, SCRL18, SCRL19, SCRL26, SCRL4, SCRL7, SCRL8, SDE3, SDG25, SDG40, SDH8, SDR1, SDR4, SEC61 BETA, SEH, SEN1, SEP1, SEP3, SERAT2;1, SERK1, SERK5, SERPIN1, SEX1, SFH3, SFP1,
SFR2, SGP1, SGP2, SGR5, SGS3, SGT1B, SHI, SHM1, SIB2, SINAT2, SIP1, SIP1A, SIP2;1, SIP4, SK 11, SK14, SK20, SKD1, SKP2B, sks11, sks16, SKS2, sks5, SKS6, sks7,
SLD5, SLK1, SLK2, SLOMO, SLY2, SMG7, SMT3, SNF7.1, SNF7.2, SNOR111, SNRK2.2, SNRK2.3, SNRK2.5, SNRK2.7, SNX1, SOB3, SOG1, SOL1, SON1, SOS4, SOT7, SPA4, SPH1, SPIK, SPL1,
SPL15, SPL2, SPL3, SPL9, SPO11-2, SPPL4, SPR1, SPS1F, SPS2, SPS2F, SPX4, SPY, SQD2, SQE6, SQP1, SQP2, SRC2, SRD2, SRF3, SRF6, SRF7, SRP3, SRS3, SS1, SSL1,
ST4A, ST4C, STI, STK, STM, STOMAGEN, STP1, STP2, STP4, STR16, STS, STY17, STY8, SUB, SUC2, SUC5, SUFE2, SULTR1;1, SULTR1;3, SULTR2;1, SULTR3;5, SUMM2, SUS4, SUS6, SUV2,
SUVH1, SUVR2, SVL1, SVP, SWAP70, SWEET1, SWEET2, SWEET7, SWEET8, SWEETIE, SWI1, SWN, SWP, SYP132, SYP52, SYTA, TAA1, TAAC, TADA, TAG1, TAT7, TBL10, TBL14, TBL15, TBL2,
TBL25, TBL26, TBL28, TBL3, TBL38, TBL39, TBL41, TBL9, TCH2, TCH3, TCL1, TCP10, TCP11, TCP16, TCP20, TCP3, TCP8, TCX2, TDP1, TET12, TET13, TET4, TET8, TFL1, TGA1,
TGA3, TGA4, TGA7, TH1, THA2, THIC, THO1, THY-2, TI2, Tic20-IV, Tic22-IV, TIM23-3, TIM44-2, TINY2, TIR1, TKL, TL29, TLL1, TLP1, TLP18.3, TMT1, TMT2, TMT3, TOC64-III, TOC75-IV,
TOM20-2, TOM22-V, TOP1ALPHA, TOPP3, TOPP8, TPC1, TPK2, TPK4, TPPB, TPPF, TPR12, TPR16, TPR3, TPS04, TPS10, TPS12, TPS13, TPS14, TPS8, TPST, TRB1, TRFL4, TRM10, TRM11, TRM12,
TRM18, TRM20, TRM21, TRM23, TRM26, TRM33, TRM8, TRM82, TRN1, TRO, TSA1, TSC10B, TSF, TSM1, TT1, TT5, TT8, TTA1, TTG1, TTL1, TTL2, TTN5, TTN7, TUA1, TUB1,
TUB6, TUB9, TUBG1, U1-70K, U3B, UAP56a, UBC11, UBC13, UBC17, UBC25, UBC31, UBC37, UBP10, UBP15, UBP16, UBP19, UBP3, UBP9, UCNL, UEV1D-4, UGD3, UGP1, UGT71C1, UGT71C5, UGT72E2,
UGT72E3, UGT73B3, UGT74B1, UGT74F2, UGT76D1, UGT78D1, UGT78D2, UGT84A1, UGT84A4, UGT84B1, UGT84B2, UGT85A2, UGT85A5, UGT88A1, UGT89B1, UK/UPRT1, UKL3, UMAMIT14, UMAMIT20, UMAMIT22, UMAMIT26, UMAMIT3, UMAMIT30, UMAMIT32, UMAMIT33,
UMAMIT34, UMAMIT36, UMAMIT38, UMAMIT41, UMAMIT45, UMAMIT46, UMAMIT47, UNE12, UNE18, UNE9, UPI, UPL4, UPL7, UPS5, UTR6, UVR3, UXS3, UXS5, VAB3, VAG2, VAMP725, VCL1, VCS, VDAC2, VDAC3,
VFB2, VHA-A1, VHA-A2, VIK, VIM2, VIM3, VIM4, VIM5, VLN1, VND1, VPS46.1, VPS60.2, VRN5, VSP1, VSP2, VSR1, VSR6, VTC5, VTI13, WAG2, WAT1, WDL1, WES1, WIN2, WIP3,
WIP4, WLIM2a, WNK1, WNK9, WOX10, WPP3, WRKY11, WRKY12, WRKY14, WRKY17, WRKY21, WRKY23, WRKY27, WRKY3, WRKY30, WRKY36, WRKY46, WRKY49, WRKY51, WRKY56, WRKY58, WRKY6, WRKY65, WRKY69, WRKY74,
WSD1, WSIP2, XBAT32, XCT, XDH2, XERICO, XIB, XIC, XPB2, XPO1B, XRCC4, XSP1, XTH1, XTH14, XTH15, XTH16, XTH2, XTH20, XTH24, XTH29, XTH32, XTH7, XTH8, XYP2, Y14,
YLS5, YLS9, YSL2, YSL3, YUC10, YUC3, YUC4, YUC6, YUC7, ZAR1, ZCF61, ZF3, ZFHD1, ZFP1, ZFP10, ZFP5, ZFP6, ZIGA4, ZIP1, ZIP12, ZIP2, ZIP3, ZW2, ZW9

Regulon: ATHB21 binding targets
Family: HB
GEO sample: GSM1925327
